# Lrrtm2

Organism: Mus musculus
Source: miEAA, miRTarBase mature

microRNAs (5):
- mmu-miR-344d-3p
- mmu-miR-344e-3p
- mmu-miR-369-3p
- mmu-miR-374b-5p
- mmu-miR-410-3p
